Organism: Rattus norvegicus
Source: Gene Ontology annotations
Aspect: molecular function
Evidence codes: IEA electronic annotation; ISO sequence orthology

Genes annotated directly (2):
- Nap1l2 (nucleosome assembly protein 1-like 2): enables, ISO
- Msx3 (msh homeobox 3): enables, IEA; ISO

GO term: histone acetyltransferase regulator activity
Binds to and modulates the activity of histone acetyltransferase.
Identifier: GO:0035034
Synonyms: histone acetylase regulator activity
Parent terms: is a enzyme regulator activity
